CCR4-NOT complex binding
Bos taurus, Gene Ontology annotations

Binding to a CCR4-NOT complex.

Identifier: GO:1905762
Parent terms: is a protein-containing complex binding
Aspect: molecular function
Evidence codes: IBA biological aspect of ancestor; IEA electronic annotation

Genes annotated directly (3):
- GARRE1 (granule associated Rac and RHOG effector 1): enables, IBA; IEA
- MARF1 (meiosis regulator and mRNA stability factor 1): enables, IBA
- RC3H1 (ring finger and CCCH-type domains 1): enables, IEA
